# neurodevelopmental disorder with speech delay and behavioral abnormalities

Organism: Drosophila melanogaster
Source: Alliance of Genome Resources disease annotations
Evidence codes: IEA electronic annotation

An autosomal dominant intellectual developmental disorder characterized by delayed motor, speech, and/or cognitive development beginning in infancy or early childhood and behavioral abnormalities that has material basis in heterozygous mutation in the UBR5 gene on chromosome 8q22.

Associated genes (1):
- hyd (hyperplastic discs): implicated via orthology, IEA based on UBR5 (Hsa)

Identifier: DOID:0070710
Synonyms: NEDSBH
Parent terms: is a autosomal dominant intellectual developmental disorder
